Structure: muscle cell of ventral cervical muscle 25
Species: Drosophila melanogaster
Database: Alliance of Genome Resources curated wild-type expression
Description: Any muscle cell (FBbt:00005074) that is part of some ventral cervical muscle 25 (FBbt:00058825).
Identifier: FBbt:00003302
Parent terms: is a ventral cervical muscle cell; part of ventral cervical muscle 25

Genes expressed here (2):
- GluRIIA (Glutamate receptor IIA): (day 3 of adulthood, in situ reporter) PMID:14689489
- Sh (Shaker): (adult stage, in situ reporter) PMID:14689489
